Organism: Homo sapiens
Source: Orphanet rare diseases and associated genes

Associated genes (2):
- AGGF1 (angiogenic factor with G-patch and FHA domains 1): major susceptibility factor, PMID:18564129
- PIK3CA (phosphatidylinositol-4,5-bisphosphate 3-kinase catalytic subunit alpha): disease-causing somatic mutation(s), PMID:26268729

Disease: Capillary-lymphatic-venous malformation with segmental distribution
A rare congenital complex vascular malformation syndrome characterized by capillary malformations manifesting as wine stains and venous varicosities typically prominent along the lateral aspect of the lower extremities, associated with overgrowth of a limb (most commonly a leg, less frequently other regions of the body), involving bone and/or soft tissues. The diagnosis is usually made in presence of at least two of these three features. Lymphatic malformations are also observed, while arteriovenous fistulas are absent. Patients present recurrent painful thrombophlebitis, venous thrombosis, and sudden venous hemorrhage.
Identifier: ORPHA:90308
Parent terms: is a Malformation syndrome with hamartosis; is a PIK3CA-related overgrowth spectrum disorder with vascular malformation; is a Syndromic venous malformation; is a Syndromic geographic pattern capillary malformation; is a Genetic skin vascular disorder; is a Genetic complex vascular malformation with associated anomalies; is a Skin vascular disease; is a Slow-flow malformation, venous type
